Set: enzyme linked receptor protein signaling pathway (GO:0007167)
Species: Danio rerio
Database: FishEnrichr library GO Biological Process 2018
Set type: genes annotated to a Gene Ontology biological process

Genes (51):
- fer (fer tyrosine kinase)
- yes1 (YES proto-oncogene 1, Src family tyrosine kinase)
- si:dkeyp-117b11
- ntf3 (neurotrophin 3)
- lcp2a (lymphocyte cytosolic protein 2a)
- fes (FES proto-oncogene, tyrosine kinase)
- fyna (FYN proto-oncogene, Src family tyrosine kinase a)
- si:ch73-340m8
- bdnf (brain derived neurotrophic factor)
- hck (HCK proto-oncogene, Src family tyrosine kinase)
- cass4 (Cas scaffold protein family member 4)
- yrk (Yes-related kinase)
- ptk2ab (protein tyrosine kinase 2ab)
- csk (C-terminal Src kinase)
- itk (IL2 inducible T cell kinase)
- abl1 (ABL proto-oncogene 1, non-receptor tyrosine kinase)
- ptprub (protein tyrosine phosphatase receptor type Ub)
- matk (megakaryocyte-associated tyrosine kinase)
- si:ch211-167j9
- btk (Bruton tyrosine kinase)
- fynb (FYN proto-oncogene, Src family tyrosine kinase b)
- tec (tec protein tyrosine kinase)
- ptk6a (PTK6 protein tyrosine kinase 6a)
- shc1 (SHC (Src homology 2 domain containing) transforming protein 1)
- ngfb (nerve growth factor b (beta polypeptide))
- abl2 (ABL proto-oncogene 2, non-receptor tyrosine kinase)
- tnk2b (tyrosine kinase, non-receptor, 2b)
- ptk6b (PTK6 protein tyrosine kinase 6b)
- ptk2ba (protein tyrosine kinase 2 beta, a)
- tnk1 (tyrosine kinase, non-receptor, 1)
- bcar1 (BCAR1 scaffold protein, Cas family member)
- angpt1 (angiopoietin 1)
- lcp2b (lymphocyte cytosolic protein 2b)
- cnpy2 (canopy FGF signaling regulator 2)
- gng7 (G protein subunit gamma 7)
- shc2 (SHC (Src homology 2 domain containing) transforming protein 2)
- lyn (LYN proto-oncogene, Src family tyrosine kinase)
- efs (embryonal Fyn-associated substrate)
- npr2 (natriuretic peptide receptor 2)
- frk (fyn related Src family tyrosine kinase)
- shc3 (SHC (Src homology 2 domain containing) transforming protein 3)
- blnk (B cell linker)
- si:ch73-206d17
- src (SRC proto-oncogene, non-receptor tyrosine kinase)
- lck (LCK proto-oncogene, Src family tyrosine kinase)
- sla1a (Src like adaptor 1a)
- blk (BLK proto-oncogene, Src family tyrosine kinase)
- ngfa (nerve growth factor a (beta polypeptide))
- tnk2a (tyrosine kinase, non-receptor, 2a)
- ptk2bb (protein tyrosine kinase 2 beta, b)
- cnpy1 (canopy FGF signaling regulator 1)
